# Inhibition of TSC complex formation by PKB

Organism: Rattus norvegicus
Source: Reactome, Enrichment Map gene sets
Note: members projected from human orthologs

Genes (3):
Akt2 Tsc1 Tsc2

Identifier: 10184543
